# early-onset Parkinson's disease

Organism: Homo sapiens
Source: Rat Genome Database disease ontology annotations
Evidence codes: IAGP association of genotype and phenotype

A Parkinson's disease characterized by onset of motor symptoms earlier than typically seen, usually prior to 50 years of age.

Genes annotated directly (6):
- VPS13C (vacuolar protein sorting 13 homolog C): IAGP from ClinVar PMID:25741868
- PODXL (podocalyxin like): IAGP from ClinVar PMID:25741868
- CACNA1G (calcium voltage-gated channel subunit alpha1 G): IAGP from ClinVar PMID:25741868
- PARK7 (Parkinsonism associated deglycase): IAGP from ClinVar PMID:25741868
- PRKN (parkin RBR E3 ubiquitin protein ligase): IAGP from ClinVar PMID:10824074; IAGP from ClinVar PMID:11179010; IAGP from ClinVar PMID:12629236
- SYNJ1 (synaptojanin 1): IAGP from ClinVar PMID:23804563

Further genes annotated to more specific terms (14):
- POLG (DNA polymerase gamma, catalytic subunit)
- PINK1-AS (PINK1 antisense RNA)
- MTFP1 (mitochondrial fission process 1)
- SPG11 (SPG11 vesicle trafficking associated, spatacsin)
- NR4A2 (nuclear receptor subfamily 4 group A member 2)
- MT-ND6 (mitochondrially encoded NADH dehydrogenase 6)
- PTPA (protein phosphatase 2 phosphatase activator)
- DNAJC6 (DnaJ heat shock protein family (Hsp40) member C6)
- VWA8 (von Willebrand factor A domain containing 8)
- FBXO7 (F-box protein 7)
- RAB39B (RAB39B, member RAS oncogene family)
- PINK1 (PTEN induced kinase 1)
- ATP13A2 (ATPase cation transporting 13A2)
- MT-ND5 (mitochondrially encoded NADH dehydrogenase 5)

Identifier: DOID:0060894
Synonyms: early-onset Parkinson disease; young-onset Parkinson disease
Parent terms: is a Parkinson's disease
Child terms with annotated genes: Parkinson's disease 2 (2); Parkinson's disease 6 (6); Parkinson's disease 7 (1); Parkinson's disease 15 (1); Kufor-Rakeb syndrome (1); Parkinson's disease 19A (1); juvenile-onset Parkinson's disease (1); Parkinson's disease 23 (2); Parkinson's disease 20 (3); Parkinson's disease 25 (1); Waisman syndrome (1); INTELLECTUAL DEVELOPMENTAL DISORDER WITH LANGUAGE IMPAIRMENT AND EARLY-ONSET DOPA-RESPONSIVE DYSTONIA-PARKINSONISM (1)
